microRNA set: HCAR1
Species: Homo sapiens
Database: miEAA, miRTarBase mature

microRNAs (31):
hsa-miR-1227-3p, hsa-miR-1247-3p, hsa-miR-125a-3p, hsa-miR-1827, hsa-miR-1910-3p, hsa-miR-2467-3p, hsa-miR-335-5p, hsa-miR-3612, hsa-miR-377-5p, hsa-miR-378a-5p, hsa-miR-3934-5p, hsa-miR-4252, hsa-miR-4257, hsa-miR-4264, hsa-miR-4454, hsa-miR-4485-5p, hsa-miR-4537, hsa-miR-455-3p, hsa-miR-4793-3p, hsa-miR-6086, hsa-miR-622, hsa-miR-6499-3p, hsa-miR-650, hsa-miR-6511a-5p, hsa-miR-6516-5p,
hsa-miR-6790-3p, hsa-miR-6821-3p, hsa-miR-6889-3p, hsa-miR-764, hsa-miR-7703, hsa-miR-873-3p
